Organism: Homo sapiens
Source: GeneSigDB
Tissue: Stem Cell
Study organism: Human
Platform: Custom cDNA Array
Source paper: PMID 16207477, Table31

Genes (39):
ADK, ADO, BBS4, CCNB2, CDC25C, DMXL1, DNAJC17, FBN1, FEM1C, FOXD1, GRK6, HOXD1, HOXD4, KRT6B, KRT75, LAMA4, MACROH2A2, MAPK7, MYC, NRBF2, OSMR, OSR2, PAX9, PLAU, RAB11A,
RAD17, RAD50, RAD51AP1, RPL17, RPS4Y1, SFN, SKP2, SPARC, STC2, STK4, TP53, TTC33, VCPKMT, WDR41

Signature: StemCell_Wang05_40genes
Table 3. Promoters That Show Large Differences in Both HpaII Fragment Amplification and RNA Expression  between PC3M and 267B1. *Ratios: log2(PC3M/267B1). †Promoter does not have a CpG island within the amplified promoter region. ‡Promoter where HpaII fragment hybridization was not correlated with RNA expression level.
